Human papillomavirus-18 E7 region messenger RNA (HPV-18 E7 mRNA)
Therapeutic Target Database, literature-reported target

Gene: HPV-18 E7 mRNA
Synonyms: HPV-18 protein E7 (mRNA); HPV-18 E7 (mRNA)
Class: mRNA target
Function: Stimulation of progression from G1 to S phase allows the virus to efficiently use the cellular DNA replicating machinery to achieve viral genome replication. E7 protein has both transforming and trans-activating activities. Induces the disassembly of the E2F1 transcription factor from RB1, with subsequent transcriptional activation of E2F1-regulated S-phase genes. Interferes with host histone deacetylation mediated by HDAC1 and HDAC2, leading to transcription activation. Plays also a role in the inhibition of both antiviral and antiproliferative functions of host interferon alpha. Interaction with host TMEM173/STING impairs the ability of TMEM173/STING to sense cytosolic DNA and promote the production of type I interferon (IFN-alpha and IFN-beta). Plays a role in viral genome replication by driving entry of quiescent cells into the cell cycle.

Drugs by highest clinical status
Investigative: ISIS 2491
